GO term: ectodermal cell differentiation
Species: Rattus norvegicus
Database: Gene Ontology annotations
Description: The process in which relatively unspecialized cells acquire specialized structural and/or functional features of an ectodermal cell. Differentiation includes the processes involved in commitment of a cell to a specific fate.
Identifier: GO:0010668
Parent terms: is a cell differentiation; part of ectoderm development
Child terms with annotated genes: ectodermal cell fate commitment (3)
Aspect: biological process
Evidence codes: IEA electronic annotation; ISO sequence orthology

Genes annotated directly (5):
- Erf (Ets2 repressor factor): acts upstream of or within, ISO
- Itga6 (integrin subunit alpha 6): involved in, ISO
- Itgam (integrin subunit alpha M): involved in, IEA; ISO
- Mir145 (microRNA 145): involved in, ISO
- Vps52 (VPS52 subunit of GARP complex): acts upstream of or within, ISO

Further genes annotated to more specific terms (3):
- Elf5 (E74 like ETS transcription factor 5)
- Ets2 (ETS proto-oncogene 2, transcription factor)
- Pou5f1 (POU class 5 homeobox 1)
